# immunotherapy

Organism: Homo sapiens
Source: Harmonizome dataset GeneRIF Biological Term Annotations
Set type: biological term
Association: gene-biological term associations from literature-supported statements describing functions of genes
Measurement: association by literature curation

Genes (135):
ABCE1, AKT1, ANO7, AURKA, B2M, BCL2, BIRC5, BMI1, BRAF, C9, CA9, CAGE1, CCDC83, CCL17, CCR4, CCR5, CD109, CD274, CD34, CD40, CD44, CD70, COTL1, CSPG4, CTAG1A,
CTAG1B, CTAG2, CTAGE1, CTCFL, CTLA4, CXCL16, CXCL8, CXCR3, CYP1B1, DCAF12, DDX3X, DDX43, DKK1, DNAJB8, DPPA2, EGFR, EPCAM, EPHB6, EPS8, ERBB2, EZH2, FASLG, FBXO39, FCGR1A, FCGR2A,
FCGR2B, FCGR3A, FCRLA, FOXP3, GLCE, GPC3, HLA-A, HLA-DOA, HLA-G, HMMR, HPGD, HSPA1A, HSPA9, IDO1, IFNG, IL10, IL15, IL17A, IL18, IL2, IL21, IL3RA, IL4, IL6ST, IL7,
KDR, KLK3, KLRK1, MAGEA1, MAGEA3, MAGEA4, MAGEA9, MAGEC1, MAPT, MICA, MIR21, MMP11, MOK, MS4A1, MSH2, MSLN, MUC1, MUC16, MUC5AC, NUF2, PBK, PIK3CA, PIWIL2, PMS1, PRAME,
PRNP, PTPN11, PTTG1, RB1, ROPN1, RPL19, S100B, SART3, SIM2, SLAMF1, SPATA19, SPN, STAT2, STAT3, TBX1, TEX101, TGFA, TGFB1, TK1, TNF, TNFRSF9, TNFSF10, TNFSF4, TNFSF9, TP53,
TPBG, TSHR, VCAM1, VEGFA, VTCN1, WT1, XBP1, XRCC1, XRCC6, ZAP70
